Organism: Homo sapiens
Source: Gene Ontology annotations
Aspect: biological process
Evidence codes: IBA biological aspect of ancestor; IDA direct assay; IEA electronic annotation; IMP mutant phenotype

Genes annotated directly (11):
- SIRT1 (sirtuin 1): involved in, IMP PMID:20670893
- DDB1 (damage specific DNA binding protein 1): involved in, IDA PMID:14751237; IDA PMID:22334663
- XPC (XPC complex subunit, DNA damage recognition and repair factor): involved in, IDA PMID:8077226; IEA
- INO80 (INO80 complex ATPase subunit): involved in, IMP PMID:20855601
- CUL4B (cullin 4B): involved in, IDA PMID:22334663
- ERCC1: involved in, IBA
- XPA (XPA, DNA damage recognition and repair factor): involved in, IBA
- DDB2 (damage specific DNA binding protein 2): involved in, IDA PMID:14751237; IDA PMID:22334663
- MC1R (melanocortin 1 receptor): involved in, IDA PMID:18292087
- H2AC25 (H2A clustered histone 25): involved in, IMP PMID:22334663
- ACTR5 (actin related protein 5): involved in, IMP PMID:20855601

Complexes and other annotated entities (1):
- UV DNA damage recognition complex DBB1-DBB2: involved in, IDA PMID:14751237

Further genes annotated to more specific terms (1):
- POLD3 (DNA polymerase delta 3, accessory subunit)

GO term: UV-damage excision repair
A DNA repair process that is initiated by an endonuclease that introduces a single-strand incision immediately 5' of a UV-induced damage site. UV-damage excision repair acts on both cyclobutane pyrimidine dimers (CPDs) and pyrimidine-pyrimidone 6-4 photoproducts (6-4PPs).
Identifier: GO:0070914
Synonyms: UV-damaged DNA endonuclease-dependent excision repair; UVDE-dependent excision repair; UVER
Parent terms: is a DNA repair; is a cellular response to UV
Child terms with annotated genes: DNA synthesis involved in UV-damage excision repair (1)
